Organism: Mus musculus
Source: Gene Ontology annotations
Aspect: biological process
Evidence codes: IMP mutant phenotype

Genes annotated directly (3):
- Akt2 (Akt serine/threonine kinase 2): acts upstream of or within, IMP PMID:17202487
- Slc24a2 (solute carrier family 24 (sodium/potassium/calcium exchanger), member 2): involved in, IMP PMID:28650316
- Slc24a4 (solute carrier family 24 (sodium/potassium/calcium exchanger), member 4): involved in, IMP (occurs in cone photoreceptor outer segment) PMID:28650316

GO term: cellular response to high light intensity
Any process that results in a change in state or activity of a cell (in terms of movement, secretion, enzyme production, gene expression, etc.) as a result of a high light intensity stimulus.
Identifier: GO:0071486
Parent terms: is a response to high light intensity; is a cellular response to light intensity
